Organism: Mus musculus
Source: CellMarker 2.0
Tissue: Retina
Condition: normal

Marker genes (1):
- Glul (glutamate-ammonia ligase): experiment (PMID 30777091)

Cell type: Müller cell, Retina
Papers: The agonistic TSPO ligand XBD173 attenuates the glial response thereby protecting inner retinal neurons in a murine model of retinal ischemia. Journal of neuroinflammation 2019 (PMID 30777091)
